Organism: Caenorhabditis elegans
Source: WormEnrichr library Coexpression Predicted GO Molecular Function 2018
Set type: genes predicted for the term from their co-expression with genes already linked to it

Genes (180):
cpl-1, kcc-2, oatr-1, K07E3.4, gba-4, ugt-58, men-1, smd-1, ges-1, AC3.5, C31H5.6, ctl-2, T04B8.5, ipgm-1, haf-4, T16G12.1, ZK1290.5, asp-4, acl-12, cgt-2, uso-1, cyp-33C7, dapk-1, nas-37, hyl-2,
gob-1, haf-9, cest-2.2, gem-1, alh-9, alh-3, atad-3, ipla-1, fce-1, srp-6, Y16B4A.2, asm-2, gcp-2.1, fat-2, ugt-12, ppk-3, fat-4, Y32F6A.5, F19C7.2, haao-1, acox-1.6, B0252.1, B0395.3, aat-4, ugt-21,
sek-4, B0303.11, pcp-1, fut-8, pmt-2, abhd-3.2, elo-3, tpi-1, inx-16, zipt-2.1, ltah-1.2, glt-1, sec-23, fat-6, bli-3, best-14, alh-11, spl-1, Y54E2A.4, ads-1, asp-2, Y47G6A.5, cpz-2, pgp-11, apy-1,
ugt-41, fshr-1, dhs-3, mrp-5, gly-5, pck-2, gly-8, elo-2, gba-1, itr-1, F11F1.1, vha-6, him-4, rme-1, ugt-17, pcp-2, gsy-1, cpr-6, nhx-8, cest-13, hpd-1, C14H10.3, amt-4, R09F10.1, mrp-3,
acox-1.2, pcp-4, gon-1, cyp-33C9, Y32F6A.4, cest-26, K02F3.2, F56F10.1, ctsa-1.1, tdo-2, cyp-34A8, acox-1.5, C26B9.5, F19C7.4, eelo-2, mct-3, exc-15, alh-6, kcc-1, lgmn-1, pcp-3, acox-1.4, gcst-1, rhr-1, ugt-6,
C38H2.2, daf-8, csq-1, elo-6, Y7A5A.1, klp-4, pgp-3, dhcr-24, F32H5.1, ugt-44, sma-10, tbc-14, R07E3.1, coq-8, acl-7, abt-4, glna-1, pbo-4, dpyd-1, nuo-5, nhr-8, K12H4.7, hex-2, F35C8.5, eat-17,
ceeh-1, hmit-1.3, hizr-1, bar-1, gta-1, nhx-4, ech-5, vha-11, H03A11.2, cyp-35A2, spl-3, gldc-1, bcat-1, lipl-5, ears-1, Y105C5A.24, alh-1, cpz-1, eppl-1, gon-2, pezo-1, asp-5, aco-2, kdin-1, ctsa-2,
cpr-4, tba-4, cest-1.2, asp-3, fard-1

Gene list: glucosidase activity (GO:0015926)
